# abnormal rib attachment

Organism: Mus musculus (genes given as human orthologs)
Source: Harmonizome dataset MPO Gene-Phenotype Associations
Set type: phenotype
Association: gene-phenotype associations from phenotyping studies of knockout mice
Measurement: association by various assays depending on phenotype

any anomaly in the in the normal joining of the ribs to the vertebral column or to the sternum (Mammalian Phenotype Ontology, MP_0004625)

Genes (65):
- ARID5B (AT-rich interaction domain 5B)
- BMP7 (bone morphogenetic protein 7)
- BMPR2 (bone morphogenetic protein receptor type 2)
- CHUK (component of inhibitor of nuclear factor kappa B kinase complex)
- CPAP (centrosome assembly and centriole elongation protein)
- CSRNP1 (cysteine and serine rich nuclear protein 1)
- DEAF1 (DEAF1 transcription factor)
- DLK1 (delta like non-canonical Notch ligand 1)
- DPPA4 (developmental pluripotency associated 4)
- EFNB1 (ephrin B1)
- EN1 (engrailed homeobox 1)
- EYA1 (EYA transcriptional coactivator and phosphatase 1)
- FGFR1 (fibroblast growth factor receptor 1)
- FST (follistatin)
- FSTL1 (follistatin like 1)
- GDF11 (growth differentiation factor 11)
- GNAI3 (G protein subunit alpha i3)
- GPC3 (glypican 3)
- GSC (goosecoid homeobox)
- HOXA10 (homeobox A10)
- HOXA4 (homeobox A4)
- HOXA5 (homeobox A5)
- HOXA6 (homeobox A6)
- HOXB8 (homeobox B8)
- HOXB9 (homeobox B9)
- HOXC4 (homeobox C4)
- HOXC8 (homeobox C8)
- HOXC9 (homeobox C9)
- HOXD3 (homeobox D3)
- HOXD8 (homeobox D8)
- LFNG (LFNG O-fucosylpeptide 3-beta-N-acetylglucosaminyltransferase)
- LMO4 (LIM domain only 4)
- MAP3K4 (mitogen-activated protein kinase kinase kinase 4)
- MBTD1 (mbt domain containing 1)
- MDFI (MyoD family inhibitor)
- MLLT3 (MLLT3 super elongation complex subunit)
- MYF5 (myogenic factor 5)
- MYF6 (myogenic factor 6)
- NABP2 (nucleic acid binding protein 2)
- PAX1 (paired box 1)
- PCGF2 (polycomb group ring finger 2)
- PDGFRA (platelet derived growth factor receptor alpha)
- PDS5A (PDS5 cohesin associated factor A)
- PHC2 (polyhomeotic homolog 2)
- PSEN1 (presenilin 1)
- PSIP1 (PC4 and SRSF1 interacting protein 1)
- PTCH1 (patched 1)
- RPL38 (ribosomal protein L38)
- RPS7 (ribosomal protein S7)
- SCHIP1 (schwannomin interacting protein 1)
- SCMH1 (Scm polycomb group protein homolog 1)
- SEMA3A (semaphorin 3A)
- SGPL1 (sphingosine-1-phosphate lyase 1)
- SIX1 (SIX homeobox 1)
- SMARCAD1 (SNF2 related chromatin remodeling ATPase with DExD box 1)
- SOX11 (SRY-box transcription factor 11)
- SSBP3 (single stranded DNA binding protein 3)
- TAPT1 (transmembrane anterior posterior transformation 1)
- TCF15 (transcription factor 15)
- TIPARP (TCDD inducible poly(ADP-ribose) polymerase)
- TRAF4 (TNF receptor associated factor 4)
- TSHZ1 (teashirt zinc finger homeobox 1)
- UNCX (UNC homeobox)
- VANGL2 (VANGL planar cell polarity protein 2)
- ZFAND5 (zinc finger AN1-type containing 5)

Link: http://www.informatics.jax.org/searches/Phat.cgi?id=MP:0004625
